# somatic embryogenesis (GO:0010262)

Organism: Arabidopsis thaliana
Source: miEAA, GO Annotations indirect mature

microRNAs (1):
ath-miR169a-5p
